Organism: Homo sapiens
Source: Harmonizome dataset DepMap CRISPR Gene Dependency
Set type: cell line
Association: gene-cell line associations by sensitivity of cell line to gene knockdown
Measurement: relative cell proliferation

Genes (276):
IVNS1ABP, B3GNT5, CRYBB2, VRK2, SMOX, FANCG, PRNP, HTR1A, SOX17, RBFOX2, ARMC1, DCAF4L1, HAO1, B3GNT2, LCE6A, TMEM273, FIG4, S100A8, ANG, CORIN, CBY2, RAB2A, FANCC, CDH6, VAC14,
SGSM1, CLEC16A, AZIN1, PCDH11X, CLCN3, OR6C76, RIT1, FANCE, ERMN, ACVR1C, UGCG, CD46, RAPGEF3, TMEM248, DHRS2, VTA1, CATSPERT, B4GALT3, KCNT2, CD48, TNFSF11, TENT5C, PAX8, FANCA, OR5T1,
RNF25, CCNE1, EVI5, RANBP9, ZNF804A, ANKLE1, ABCC12, LMO4, ARHGAP29, FANCL, RAD18, DNAJC13, HOXD10, CSK, CD300LG, SLC35A3, XPR1, POLE4, FANCD2, NPHS2, PDS5B, OR10J5, UNC45A, FAAP24, HSD3B2,
MYADM, OR8J3, RIF1, VPS4B, PPME1, TEC, ERBB3, HNRNPF, TEX35, TNN, OR51F2, GRB7, ZNF587B, FYB2, TNPO2, IST1, SUSD2, FAP, SEPTIN10, ZNF706, ZSWIM8, APOF, FOSL2, ZNF503, FOXG1,
DEFB114, FANCI, VANGL2, NEXMIF, PTPN5, FES, FCRL1, EGR2, SMURF2, BRINP3, NSRP1, CUL4B, KIDINS220, SEC22C, PPP4R3B, EPCIP, PPIP5K2, ACOX2, CABIN1, DYM, NOVA1, CWH43, SPATA46, APEX2, MON2,
ITGB3, OR52A5, AQP10, S100A12, USP1, FANCF, TNS2, ELAPOR1, ZNF641, KCND3, ASPM, FAM114A2, ZNF843, CD84, TFG, EFNA3, LRRC8A, FAM178B, NKIRAS2, GNAQ, OR10R2, CDC42EP3, CHCHD5, ARID3B, LCE2D,
IL17D, S100A3, MTUS2, SHFL, ANKRD29, CDH13, NACC1, RGPD4, STAT1, OR13C9, GABRB2, LYSMD1, NOTCH2, PLAG1, CABCOCO1, GNPNAT1, ITLN2, TANC1, GZMH, DSCC1, PQBP1, CNTNAP2, NHLH2, TMEM14B, KEAP1,
PHF23, OR6K3, RAD51B, POLE3, DNAJB12, ZNF219, FANCM, NFKB2, RCSD1, KRT79, OGFR, CNGB1, ASS1, OR13F1, SERGEF, GUCD1, SMARCAD1, SLC44A5, CTNNA1, RAB2B, HECW2, USP34, ELF1, GNMT, ECSIT,
E2F3, HTR4, KRTCAP2, TPRX1, CD101, ST6GALNAC5, SLC25A24, CFHR3, ACVR1B, OR4C3, KIR3DL2, SLC9A8, SPINT2, IKBIP, HSPG2, STRIP1, FTSJ1, BRD7, OR9I1, ESCO2, CD5L, FUBP1, CNGA3, KRT18, OR51S1,
AP5S1, QSOX1, ANKRD45, PROKR2, ZNF561, TEAD1, RFTN2, OTUD5, ZNF341, COL7A1, PPM1J, HECTD1, KLK3, GLRX3, GKN2, PGLYRP3, MALL, RAB1A, THBS3, C3orf38, B4GALT5, SOX4, MAL, VPS4A, KCNH7,
FAM216B, PXDNL, RHOV, PLEKHH2, GFAP, RNF31, OR2A5, VWA3B, ELK1, KDM7A, AP1B1, NRSN1, GIPC1, SLITRK3, OR2AG1, YAP1, SOWAHA, CHD8, TOR3A, ALG9, EBPL, SPMIP4, ZNF713, DMXL1, TRMT13,
EYA3

Gene list: UWB1289
Serous Ovarian Cancer cell line (Cancer Dependency Map)
Link: https://depmap.org/portal/cell_line/ACH-001418
